Compound: HYDROCORTISONE BUTYRATE
Species: Homo sapiens
Database: DGIdb

Targets (41):
- VDR (vitamin D receptor): NCI
- NFE2L2 (NFE2 like bZIP transcription factor 2): DTC
- HSD17B10 (hydroxysteroid 17-beta dehydrogenase 10): DTC
- ANXA1 (annexin A1): NCI
- ABCB1 (ATP binding cassette subfamily B member 1): NCI, PharmGKB
- GAL (galanin and GMAP prepropeptide): NCI
- TYMS (thymidylate synthetase): NCI
- SFTPA1 (surfactant protein A1): NCI
- HSD11B2 (hydroxysteroid 11-beta dehydrogenase 2): NCI
- TGFB1 (transforming growth factor beta 1): NCI
- NR1I2 (nuclear receptor subfamily 1 group I member 2): PharmGKB
- HIF1A (hypoxia inducible factor 1 subunit alpha): DTC
- AR (androgen receptor): DTC
- APOB (apolipoprotein B): NCI
- ARNT (aryl hydrocarbon receptor nuclear translocator): NCI
- PTPRC (protein tyrosine phosphatase receptor type C): NCI
- NR5A1 (nuclear receptor subfamily 5 group A member 1): NCI
- DEFA1 (defensin alpha 1): NCI
- CYP3A4 (cytochrome P450 family 3 subfamily A member 4): PharmGKB
- TSC22D3 (TSC22 domain family member 3): NCI
- MIR4268 (microRNA 4268): PharmGKB
- NR3C1 (nuclear receptor subfamily 3 group C member 1): agonist; ChEMBL, DTC, GuideToPharmacology, TTD
- NOTCH1 (notch receptor 1): NCI
- F9 (coagulation factor IX): NCI
- PLAU (plasminogen activator, urokinase): NCI
- SMAD2 (SMAD family member 2): NCI
- MMP1 (matrix metallopeptidase 1): NCI
- JAG1 (jagged canonical Notch ligand 1): NCI
- HAS3 (hyaluronan synthase 3): NCI
- ADA (adenosine deaminase): NCI
- NPPC (natriuretic peptide C): NCI
- NR3C2 (nuclear receptor subfamily 3 group C member 2): agonist; GuideToPharmacology
- PC (pyruvate carboxylase): NCI
- ATF5 (activating transcription factor 5): PharmGKB
- AGT (angiotensinogen): NCI
- ERBB2 (erb-b2 receptor tyrosine kinase 2): NCI
- ITGAM (integrin subunit alpha M): NCI
- NFKB1 (nuclear factor kappa B subunit 1): DTC
- CCL17 (C-C motif chemokine ligand 17): NCI
- MIR3117 (microRNA 3117): PharmGKB
- IL1B (interleukin 1 beta): NCI
